# autosomal dominant nonsyndromic deafness 67

Organism: Danio rerio
Source: Alliance of Genome Resources disease annotations
Evidence codes: IEA electronic annotation

An autosomal dominant nonsyndromic deafness that has material basis in mutation in the OSBPL2 gene on chromosome 20q13.

Associated genes (2):
- osbpl2a (oxysterol binding protein-like 2a): implicated via orthology, IEA based on OSBPL2 (Hsa), Osbpl2 (Mmu)
- osbpl2b (oxysterol binding protein-like 2b): implicated via orthology, IEA based on OSBPL2 (Hsa), Osbpl2 (Mmu)

Identifier: DOID:0110588
Synonyms: autosomal dominant deafness 67; AUTOSOMAL DOMINANT NONSYNDROMIC HEARING LOSS 67; DFNA67; OSBPL2-related condition
Parent terms: is a autosomal dominant nonsyndromic deafness
